Organism: Rattus norvegicus
Source: Gene Ontology annotations
Aspect: biological process
Evidence codes: IBA biological aspect of ancestor; IDA direct assay; IEA electronic annotation; ISO sequence orthology; ISS sequence or structural similarity; TAS traceable author statement

Genes annotated directly (11):
- Arl2 (ARF like GTPase 2): involved in, ISO
- Ep300 (EP300 lysine acetyltransferase): involved in, ISO
- Hif1a (hypoxia inducible factor 1 subunit alpha): acts upstream of or within, ISO | involved in, ISS; ISO
- Il3 (interleukin 3): acts upstream of or within, ISO
- Mlxipl (MLX interacting protein-like): involved in, IDA PMID:11724780
- Pfkfb3 (6-phosphofructo-2-kinase/fructose-2,6-biphosphatase 3): involved in, TAS PMID:9202288
- Prkag1 (protein kinase AMP-activated non-catalytic subunit gamma 1): involved in, IBA
- Prkag2 (protein kinase AMP-activated non-catalytic subunit gamma 2): involved in, IBA; IEA; ISO
- Prkag3 (protein kinase AMP-activated non-catalytic subunit gamma 3): acts upstream of or within, ISO | involved in, IBA
- Slc2a6 (solute carrier family 2 member 6): involved in, IEA; ISO
- Trex1 (three prime repair exonuclease 1): acts upstream of or within, ISO

Genes annotated directly: involved in, ISS; ISO (4):
Ogt Jmjd8 Eif6 Zbtb7a

Further genes annotated to more specific terms (45):
Mtch2, Ddit4, Psen1, Cbfa2t3, Src, Tigar, Trim63, Actn3, Gck, App, Arnt, Slc4a1, P2rx7, Myog, Uchl1, Zbtb20, Stat3, Pfkfb1, Ppargc1a, Nupr1, Sirt6, Esrrb, Ncor1, Slc4a4, Ins2,
Insr, Prkaa2, Ppara, Htr2a, Ppp2ca, Git1, Hdac4, Prkaa1, Flcn, Prkaca, Ier3, Mir1a-1, Fbp1, Mif, Igf1, Prxl2c, Ifng, Myc, Gpd1, Mir1

GO term: regulation of glycolytic process
Any process that modulates the frequency, rate or extent of glycolysis.
Identifier: GO:0006110
Synonyms: regulation of glycolysis involved in cellular glucose homeostasis
Parent terms: is a regulation of purine nucleotide catabolic process; is a regulation of generation of precursor metabolites and energy; is a regulation of carbohydrate catabolic process; is a regulation of ATP metabolic process
Regulates: regulates glycolytic process
Child terms with annotated genes: negative regulation of glycolytic process (24); positive regulation of glycolytic process (24)
